Organism: Homo sapiens
Source: Enrichr library PFOCR Pathways 2023
Set type: genes read from a pathway figure of a published paper
Resource: https://pfocr.wikipathways.org/

Genes (12):
- DEPTOR (DEP domain containing MTOR interacting protein)
- EEF2K (eukaryotic elongation factor 2 kinase)
- FOXO1 (forkhead box O1)
- FOXO3 (forkhead box O3)
- MLST8 (MTOR associated protein MLST8)
- PDK1 (pyruvate dehydrogenase kinase 1)
- PTEN (phosphatase and tensin homolog)
- RHEB (Ras homolog, mTORC1 binding)
- RICTOR (RPTOR independent companion of MTOR complex 2)
- SGK1 (serum/glucocorticoid regulated kinase 1)
- TSC1 (TSC complex subunit 1)
- TSC2 (TSC complex subunit 2)

Set: PMC6412338 F3
Study: PMC6412338
